Organism: Homo sapiens
Source: Enrichr library Jensen COMPARTMENTS
Set type: proteins located in a subcellular compartment
Resource: http://compartments.jensenlab.org/

Genes (47):
- ABCB4 (ATP binding cassette subfamily B member 4)
- ALB (albumin)
- ARFRP1 (ARF related protein 1)
- ARHGEF12 (Rho guanine nucleotide exchange factor 12)
- ARL3 (ARF like GTPase 3)
- ARL8B (ARF like GTPase 8B)
- BFSP2 (beaded filament structural protein 2)
- CCK (cholecystokinin)
- CEL (carboxyl ester lipase)
- CXCL2 (C-X-C motif chemokine ligand 2)
- CXCL5 (C-X-C motif chemokine ligand 5)
- FABP6 (fatty acid binding protein 6)
- GRIP1 (glutamate receptor interacting protein 1)
- INS (insulin)
- MC1R (melanocortin 1 receptor)
- MC3R (melanocortin 3 receptor)
- MC4R (melanocortin 4 receptor)
- MC5R (melanocortin 5 receptor)
- MMD (monocyte to macrophage differentiation associated)
- MMP2 (matrix metallopeptidase 2)
- NAA10 (N-alpha-acetyltransferase 10, NatA catalytic subunit)
- NAA15 (N-alpha-acetyltransferase 15, NatA auxiliary subunit)
- NAA20 (N-alpha-acetyltransferase 20, NatB catalytic subunit)
- NAA25 (N-alpha-acetyltransferase 25, NatB auxiliary subunit)
- NAA30 (N-alpha-acetyltransferase 30, NatC catalytic subunit)
- NAA35 (N-alpha-acetyltransferase 35, NatC auxiliary subunit)
- NAA38 (N-alpha-acetyltransferase 38, NatC auxiliary subunit)
- NAA50 (N-alpha-acetyltransferase 50, NatE catalytic subunit)
- NAA60 (N-alpha-acetyltransferase 60, NatF catalytic subunit)
- NR0B2 (nuclear receptor subfamily 0 group B member 2)
- PAPOLG (poly(A) polymerase gamma)
- PCLAF (PCNA clamp associated factor)
- PNLIP (pancreatic lipase)
- PSMC4 (proteasome 26S subunit, ATPase 4)
- PSMD11 (proteasome 26S subunit, non-ATPase 11)
- PSMD14 (proteasome 26S subunit, non-ATPase 14)
- PSMD3 (proteasome 26S subunit, non-ATPase 3)
- PSMD7 (proteasome 26S subunit, non-ATPase 7)
- PTAFR (platelet activating factor receptor)
- RPL35 (ribosomal protein L35)
- SLC13A2 (solute carrier family 13 member 2)
- SLC13A5 (solute carrier family 13 member 5)
- SLC8A1 (solute carrier family 8 member A1)
- SRSF6 (serine and arginine rich splicing factor 6)
- TRMT1 (tRNA methyltransferase 1)
- XK (X-linked Kx blood group antigen, Kell and VPS13A binding protein)
- ZNF644 (zinc finger protein 644)

Gene list: NatC complex
